Organism: Homo sapiens
Source: SynGO expert annotations, shown on human orthologs

Genes annotated directly (3):
- SEMA3A (semaphorin 3A): (Intact tissue, Genetic transformation, Confocal, Whole-cell patch clamp) PMID 22179111
- YWHAZ (tyrosine 3-monooxygenase/tryptophan 5-monooxygenase activation protein zeta): (Intact tissue, Genetic transformation, Antibody, Wide-field fluorescence, Microscopy) PMID 22124272
- PLXND1 (plexin D1): (Intact tissue, Genetic transformation, Confocal, Whole-cell patch clamp) PMID 22179111

Synaptic term: synaptic target recognition
Identifier: GO:0008039
Parent terms: under synapse organization
